Organism: Mus musculus
Source: miEAA, miRTarBase mature

microRNAs (3):
mmu-miR-129-5p mmu-miR-96-5p mmu-miR-182-5p

microRNA set: Jkamp
